SLAMF9 (Homo sapiens): relations recorded in MSigDB transcription factor motif sets

SLAMF9 has its expression controlled by ETV4; GABPA; GABPB2; MAZ.